# MAMMARY GLAND

Organism: Homo sapiens
Source: Enrichr library ARCHS4 Tissues
Set type: genes most highly and specifically expressed in a cell line or tissue across uniformly processed public RNA-seq samples
Resource: http://amp.pharm.mssm.edu/archs4

Genes (2316):
KCNK5, ZNF607, FOXD3, AGRN, LYPD1, KLHDC9, SEMA3E, SLC12A5, DSG1, DNASE2B, POC1B-GALNT4, RPL39P5, LAP3P2, AMDHD1, KCNS2, PABPC1L, GPR139, SPESP1, SETD1A, LRFN2, ZNF473, CYP4B1, LRRC1, RAB39B, KRT8P8,
TATDN2P2, NHERF2, SUSD2, CHST15, VCX3B, NPIPA2, TPD52L1, HSPA12A, PUDPP2, MUC1, CTAG1A, LY6G6C, MTCO1P28, PCDHA6, SERPINA5, GATA6, ERICH6, DUSP8P1, KRT18P51, GJB5, MATN2, DUXAP9, P2RY6, AP1M2, PANX3,
NIBAN2, BCAR1, IGSF9B, SEMA4C, NOS1AP, IRX4, H2BC11, PPP1R14BP3, CFAP144, RARA, ST8SIA6, NHS, GRB14, ZNF205, IZUMO1R, KRT18P34, KRT89P, SH3GL1P3, KRT8, ARMC12, INPP4B, EPHA2, SMTN, FTH1P7, PCDHB15,
MTCO2P27, SLC4A11, HIPK1, KRT18P23, MFAP3L, MTATP6P27, SUB1P1, RPL7P39, FAM86FP, THPO, RHO, ESR1, UBE2HP1, SAMD11, MSTO2P, SRRM3, ERBB2, MRGPRX3, GTF2IP9, CRAMP1, ABHD16B, DEPTOR, PLXNB3, BRI3BPP1, CYP19A1,
FUT9, TMEM132A, SNX18P8, SYT7, RNF39, FAM86HP, GLIS2, DUXAP8, DDX43, TDH, MAP6D1, ITPKA, SMG8, TH, OTOL1, HGD, TP53INP1, SMPDL3B, OR8R1P, UCN, LRRC75B, ARFGAP1, KRT19P2, PCSK4, RHPN2,
FA2H, ZNF408, DYNLT2, ZBTB45, RECQL4, FBRS, IQCH, PRR15L, CTAGE8, ULBP3, CCDC185, RPS6P8, BMS1P3, NEURL2, GRB7, TMEM125, KRT18P21, LRRC45, GRTP1, RPL23AP6, BCAS3, AGR3, CDC20P1, CHCHD4P3, TIGD7,
MYBPHL, PPFIA4, TNFRSF10C, TPTE, CDH18, TP73, TSPEAR, LDHAP3, GPR75, DLX2, MAP10, PLXNB1, PCNPP1, HAGHL, ABCC11, HSF2BP, IRF6, MTSS2, B4GALNT3, PTGER3, WFIKKN1, CAPN8, ZNF137P, FBXW10B, PPP1R3C,
SNRPGP15, RASAL1, KCNK13, ANKRD18EP, XPOTP1, CCDC150P1, CDC42BPG, TCF3P1, MARK2P9, MAMDC4, TDRKH, UGT1A7, WDR4, TGM1, DUSP16, TPRN, THEM6, CYP4F29P, KRT8P39, TEAD4, ZNF878, TMPPE, SYT10, KCTD3, ST3GAL1P1,
TIMCCP1, KRT223P, DCPH1, KRT18P7, RAB11FIP1P1, PDIA2, KRT8P24, ELAPOR2, TTC9, ANKRD20A11P, MTHFSD, IPO4, ZNRF1, SSTR5, NHLH2, MAP7, SAPCD2, UBTD1, DSCAML1, PAIP1P1, NAB2, TGFA, ALX3, SLC27A6, LIME1,
TMPRSS2, ZDHHC20P4, PXT1, ZDHHC22, ETF1P1, HNRNPA1P49, SLC22A13, H2AJ, ASNSP1, ERCC2, ZNF524, TMA16P2, MKRN2OS, HPDL, SLC39A6, CRABP2, KRT8P47, P2RY2, FBXL6, ANKRD18A, ALOXE3, NQO1, GFER, PHACTR2P1, MREG,
TLE1P1, MST1P2, ADAT3, GLUD2, RPS10-NUDT3, SBNO2, MNX1, KRT87P, OR2W6P, TGFB3, CTAGE7P, H2AC18, ANO9, NECTIN2, VN1R83P, ZNF467, IL17REL, RPRM, CCN5, PCDHGB2, FMR1NB, HNRNPA1P59, ATP2C2, CLUH, MMP17,
ANK1, RITA1, TRIB3, DOK7, A4GALT, RPS15AP38, WNT9A, PADI3, STX16-NPEPL1, ZYG11A, CYP2A7, TBC1D3K, COBL, UBE2CP2, PCDHA10, IFNL1, ZNF625-ZNF20, LRRC14, ENPP7P4, HS6ST3, RPL7AP2, KRT18P55, DDX11L2, NANOGP7, PPM1E,
CLCNKA, BIK, AMOTL2, BBC3, ANKRD34A, FAM86EP, DCAF8L2, PLAAT2, ZNF552, KRT18P20, GYG1P1, CRYZP1, SPRN, MBD6, CTSD, TMEM52, INPP5J, AKR1E2, KRTAP5-7, TBC1D3L, YWHAZP6, PAN2, ZNF282, CYP4F30P, INPPL1,
IMPG1, ABCA3, DHRS4L1, HMX3, PWWP3B, DKKL1, CORO1B, PCDHGA7, CICP11, MKX, RECQL5, DLX1, BCL9P1, PPDPF, CCER2, CCDC183, PCDHAC2, KRT18P25, G6PD, FGF18, FAM110C, GGN, PLEK2, DCDC2B, CYP2T1P,
MTND2P16, NOC2LP1, VAX2, OSR2, SDC1, SLC19A2, DUSP8P5, H3-4, HOOK1, SUSD4, NFYAP1, PCNX3, DYNC2I2, KRT18P16, KRT24, ATXN1L, DEGS2, FAR2P3, DDX54, MRPL35P2, AMER1, RIBC2, CNNM4, SLC25A6P5, PLEC,
MAGEA2, CDC37P1, RHPN1, GMEB2, PLA2G3, ISYNA1, CACNG1, NPY1R, CIART, PHLDA3, KMT2D, KRT8P19, SNX18P13, GUCA1B, PIEZO1, DHX40P1, HS6ST1P1, RPL23AP81, IGSF1, OSTF1P1, CLDN7, TMEM88, SLC35G6, PHEX, OR7E126P,
ARHGEF33, KRT8P44, EYA2, PKMP1, VCX, TOB1, OTX1, ATP6V1E2, MUC2, MAGEB17, KCTD11, KCNK12, RTL9, ANXA2R, RANBP10, ZNF703, FDXR, FAM133A, SCX, DRC4, TRH, SAMD15, SLC25A15, INHA, HRAS,
CRYBB3, LMAN1L, PCGF2, ME1, SOX3, SPINT2, MTCYBP28, ELOVL2, POM121L6P, ACTL8, MEIS3P1, ABCA2, FNDC9, TP53I11, F12, VPS37D, SACK1B, SHROOM3, OR6L2P, ACER2, H2AX, ADM5, SERINC2, HOXC12, MAOB,
RPL7AP26, E2F1, IGFBP4, PI15, RAB6C-AS1, B4GALNT1, PLEKHG6, HCG4, ATF4P1, LETM1P2, CEACAM16, PABPC1L2B, SSR4P1, YWHAZP4, REEP6, RPP25, KRT8P12, MAT1A, MROH1, AMTN, GALR3, NHERF1, HGH1, AGR2, KCNK1,
HSPB1P1, HK2P1, THOC7, RIPK4, MYH14, GPR39, NUS1P1, BCL2L10, VGF, LRRC24, GAS2L1, CHRM1, EIF4BP6, NRG3, TMEM54, BAX, OLFM1, KRT8P10, LRRC73, DDR1, STC2, EEF1GP1, ZNF777, DLX4, KRT18P26,
LRATD1, H3C15, TCHH, MAL2, SESN2, CSPG4P10, GLDN, IPPK, OCRL, KRT8P1, LRRC37A15P, KCNC3, TKTL2, KLHL17, BCAM, SLC4A3, TMEM190, MYPOP, LONRF2, ZBTB7B, SP6, EPHA3, HOXC10, SAGE1, KRT80,
GPS2P1, KRT8P9, RAPGEFL1, MUC16, RBBP8NL, PSG9, TP53I3, TMPRSS6, MGP, SPATA25, CHDH, TMEM191A, CHPF, ATP5MF-PTCD1, HSPB1, FAM182B, DDX12P, TNNI2, KRT8P32, CYSRT1, MRPS31P2, CSAD, PMEL, PTENP1, ZNF778,
PPM1J, PMPCAP1, PADI6, NACC1, WWC1, BICDL2, HNRNPA1P16, TOB2P1, PLK2, SUMO2P17, CDC27P1, OOEP, KREMEN2, SLC9A2, KRT18P63, SPATA2L, BOD1, MANEAL, FMO4, FBXL16, AIF1L, VCX3A, CTXN1, KRT18P29, RLN2,
TMPRSS13, PRPS1P2, RAB6C, PROB1, MTND2P40, ASCL5, ACSS3, TFAP2C, KITLG, PIK3R2, PKD1P1, ANGPTL8, GRHL3, ADCY1, NUP210, RNASE10, SFN, SPINK5, MTCO1P22, GTF2IP14, GATA3, BRINP2, ANKRD62P1, TBC1D16, KRT18P8,
BATF, OSGIN1, CDKN1A, BAMBI, SPDEF, KRT18P65, FAM86C1P, KRTAP5-9, NTN5, HOXC11, ZNF48, GOLGA2P7, GREB1L, KRTAP5-8, TMPRSS3, NBPF6, GPR87, ASB9, KRT20, H2AC13, ALDH3B2, KCNF1, CNTNAP4, NT5CP1, GALNT3,
PLIN4, PCDHB8, ZNF446, DUSP4, ARHGAP19-SLIT1, SERPINB5, ZNF668, PSMC1P7, SOX18, KRT18P40, KRT18P11, STC1, ALG1L8P, HMGN1P38, RAB40AL, CDH24, PCDHA8, TMEM191B, DNAH5, SH3GLB2, RPUSD1, ACE2, CYP2W1, PERM1, ROR2,
CPHL1P, H3C14, HNRNPA3P9, SAMD10, SACK1H, EOMES, PLEKHF2, PDZK1P1, RERG, GREB1, TMPRSS11E, LRRC37A13P, THAP8, SEC14L2, AQP2, CACNG6, DCLRE1B, OR7E13P, LXN, KIAA1217, LRRC46, LRP3, PTP4A1P1, PPP1R26, CFL1P5,
PPM1H, CERS1, BNIP3P26, ZNF816-ZNF321P, CYP27B1, HES1, ARHGEF10L, ADAMTS13, CASP14, TUBB8B, ASIC3, TMEM121, EPHB4, IGSF23, PFKFB1, MUCL1, RLN1, SUMO1P3, TAOK2, ADPRHL1, PALM3, CDK3, EPHA10, KRT83, NRL,
THAP12P3, SLC24A3, NCBP2L, CTRB2, STK26, TYRO3P, COL12A1, KRT81, FOLR1, LRRC37A6P, KRT17P8, KRT8P40, INTS1, FOXI1, TM7SF2, SVOPL, GOT2P3, GPR160, GDF1, RPS26P49, PLXNB2, RAP1AP, ABHD17AP1, CYP4F22, ASB13,
SPDYE19P, GNAQP1, TMEM164, GRAMD4P7, FHIP1A, AMIGO2, KRT13, ESPNP, GTF2H4, ZBTB45P2, FBXW9, IDUA, FAM187A, LRP1B, EFNA4, SLC1A5, PRR5-ARHGAP8, XBP1P1, N4BP3, F8A1, PTPRU, GJB3, ANKRD30A, TBX3, MMP16,
CCT8L1P, TPSP2, RPL18P13, ZIC1, CKMT1A, PZP2P, NECTIN1, THAP12P1, FAT1, GPRC5C, CNFN, HDAC11, PDGFB, NUDT18, GAA, KRT7, ZNF316, IQSEC2, RPL7AP10, KRT18P19, USP32, CT45A5, ELF4, IGSF9, TPSG1,
MGAT5B, ERBB4, PLEKHH1, ZBTB22, PPP1R37, CROCCP1, ESRP1, SNX18P1Y, EPHX4, TNRC18P1, PIK3C2G, SNRPEP2, NECTIN4, KRT8P31, NBPF22P, AQP11, SLC4A2, PFDN6, AZGP1P1, RGL2, SPATA2, MTND1P8, EPS8L1, TTC36, NUP62CL,
BEND3P3, ERVV-2, CICP20, HENMT1, ASS1, TMEM270, KRT18P41, SNRPFP1, RHOT1P2, SLC29A2, AP4E1, SLC27A4, POU2AF3, H2BC19P, LYPD6B, HCN3, ENTREP1, SEZ6L2, IL20, PCDH1, ICAM5, CNOT12, PLEKHN1, RPS20P5, INTS4P1,
LDOC1, ETV2, ANKRD35, LTB4R2, SHROOM2, SPR, HDAC10, PERP, ELOCP21, CLCA2, ZFPM1, BEND3P1, CA8, CAPN13, RNFT1P3, IL9RP3, CLEC3A, GYG1P3, RPL37P6, MAP2K4P1, GADD45G, BMS1P22, RHBDF1, ASCL2, PCDHA12,
CICP14, MIR1199, NKX3-2, KRT18P24, ODAM, SLFNL1, CELSR3, VWFP1, CACYBPP3, GUCY1B2, KRT18P3, KLK12, PTCHD3P3, NCAM2, CFAP206, PCDHA14, LHX1, CARD18, MICALL2, SLC9A1, NEXMIF, ARHGEF34P, UGT1A8, ALDH4A1, PLXNA3,
ZNF887P, DCDC2, STPG3, C1GALT1C1L, INHBB, GBX2, CDS1, RNF43, RNF32, NPNT, FAM220CP, ADCK5, CYP4F33P, MTND5P30, ATP8A2, CST6, ANKRD20A5P, HSFX1, SOWAHB, PDF, MTND5P27, SOX13, NKAIN1, PLEKHS1, GIPC1,
SNX18P12, PWWP2B, ABLIM3, RARG, DNMBP, KRT18P28, DUX4L26, POTEF, SNX19P3, ILDR1, NCOA3, CCDC83, SYNE4, ZNF833P, CYP2A6, DIP2C, KRT8P17, KRT8P35, MYO6, COX6CP1, CABLES1, OR7E14P, KRT8P5, SREBF1, LAD1,
H2BC12L, ADAMTS19, ENTPD8, CITED4, COX6B1P4, CLDN1, SNX18P10, OR7E128P, NBPF4, SPATC1, EDN1, FAM171A2, IKBKGP1, NUDT17, AMZ1, CCNP, CLDN4, SLC16A6P1, SIX4, LARGE2, TEX14, MARCHF10, ZNF629, HS6ST2, NUDT4B,
SLC25A10, TXNDC2, LLGL2, RPSAP53, CICP24, WDR24, ISL2, BSPRY, ABHD17C, DISP3, PLAC1, VASN, CYP4Z2P, CCDC162P, RPS20P33, MAGEA9B, SLC2A3P4, KRT18P36, SPIN3, H2AB3, E2F7, DQX1, SLC25A39P1, JPH1, RAET1L,
CDKN2B, ALOX12B, HNRNPUL2-BSCL2, GRINA, GNGT1, KRT18P37, IGSF5, FAM174B, CUL7, FTLP14, PCDHGB3, FAM222A, YBX1P4, MPP3, BEST4, ITIH6, COL2A1, RAB27B, ELOVL7, BOLA2P3, FIZ1, SNX18P26, PCDHB4, IQANK1, RPS7P14,
TCEA1P3, OXCT2, SHB, CCDC87, SNRPGP2, EIF4BP3, METRN, UNC5C, NUS1P2, ANXA9, CALCR, EPAS1, DNAJC22, MSX2, PRR25, MCIDAS, STARD10, ST6GALNAC2, NMD3, AKR7A3, NAPSA, ZNF784, EEF1B2P8, CLIC3, CFAP99,
GUCY2EP, HMGA1P1, CLCN7, SNX25P1, KRT18P67, ZNF767P, SLC6A14, RPL13P12, TRIM37, PPP1R3D, LDHD, ELMO3, AURKAP1, RTEL1, EPB41L4B, BAHCC1, MTA1, PKMYT1, GALNT6, TSKU, TMEM64, PCDHB2, BMP7, KRT8P11, RNF208,
TMEM253, PHLDA2, NHSL3, ULK1, C1QTNF8, MTND5P28, LAMA3, KLK14, IRF2BP1, PCDHB18P, MAGEC1, STARD13, CCDC78, FSCN2, UBQLN4P1, PPFIA3, ABCC6P2, LRRFIP1P1, TMEM178B, CREB3L4, FXYD3, SRMS, FRMD3, FOXD4L5, SCAND3,
AFAP1L2, KRT8P15, CGB7, FAM91A3P, SULT2B1, NPTXR, ADORA1, NAP1L1P1, NTF4, ZNF239, ALOX12P2, ANGPT4, GOT2P2, ACKR3, DOCK6, PRSS22, RPL7P57, CCDC63, BAG3, MID2, TTC39A, GPR143, OGFOD2, OPLAH, HRH3,
HNRNPA3P12, PYY2, POTEE, KRT86, RELL2, KRT18P18, PPP2R2C, TAF1C, ADCY5, TEDC1, SLC25A1P1, UGT1A4, GALR2, PRSS30P, KRT8P30, PRODH, HOXC8, RAI1, ALOX15, ZIC5, COL9A3, SNX18P2, KRT8P49, PRRG2, CAPN15,
KRT18P9, SPAG1, SSH3, CRIP2, FAM86JP, FRG1KP, SLC5A6, SPATA18, FOXO6, INTS2, PRDM6, CELSR2, PRDX1P1, FRMD7, ONECUT2, TRAF4, PIGQ, PRR22, RPL9P29, FSTL4, CEL, HNRNPKP4, RTKN, PLGLB2, FKBPL,
NHLRC1, ABCA12, KPNA7, VPS9D1, RMND1, ANKRD61, WDR45BP1, POF1B, GJD3, MUC5B, ARHGAP8, CTNND2, OBSL1, KRTAP5-10, SMIM10L2A, TMEM229B, PDPK2P, SDSL, AMDHD2, SLC27A2, CHRD, CXCL12, MTND4P35, KRT18P15, FTSJ3,
HNRNPA1P46, DKK1, ADGRB2, AEN, GRIN2C, RPS2P55, PCDHA11, BOK, SYTL2, TCEA1P4, CAMK2N2, SMKR1, ANKRD30BP1, MCCD1, KRT8P48, STK24P1, KBTBD11-OT1, CLCF1, S100A16, MDM2, HPX, VWA1, CHTF18, BCO1, CYP2D7,
DUX4L37, NECAB3, CALML6, CICP22, RET, TRMT61A, FAM186B, NSUN7, STOX1, ACTRT3, ARHGEF37, KRT18P61, B3GALNT1, SOCS5P2, ELL3, AMPD1, ZG16B, AMD1P1, CICP18, PIP4K2C, PAQR6, ERBB3, TFF1, EMP2, HSPA8P15,
PLEKHA6, CRACR2B, KRT18, ARHGEF5, TSPAN9, ZBTB7C, URAHP, IL17RB, ENO4, WFS1, PPM1D, SLC52A2, CCDC166, AARD, HMCN1, ALMS1P1, INO80B-WBP1, WNT6, ELF5, ATP6V1B1, GNA14, AKT1S1, ALDH3A1, MBTPS1, KRT8P22,
POTEKP, CEP131, L1CAM, FAM167B, SCDP1, MAP1LC3B2, PYCR1, RHOQP1, ST14, ARHGEF16, ITGB4, ENTPD2, SDR9C7, PMP22, IL17D, SPATA20, CDH26, SLCO6A1, ARFGEF3, ZEB2P1, CA12, B3GNT3, TENT5B, RTEL1-TNFRSF6B, OR6E1P,
LENEP, RPL7AP58, KLRG2, JAG2, PEDS1-UBE2V1, KRT32, LRP5, CLPSL1, WEE2, KRT18P5, ANKRD52, NAT8, MAGEA12, SNX18P7, SLC25A29, YY2, GPR68, TANC2, TYW2, PRMT6, NPIPB6, MKRN4P, NIPAL2, CYP2J2, ISOC1,
IER3, SCUBE2, VAV2, MUC15, RAB15, SHTN1, NINL, PRR15, CAP2, PRICKLE2, ZNF185, SIDT1, CNOT3, TNNC2, CDK7P1, IRS1, LRFN4, FOXE3, AMH, HMGB3P24, FZD6, TMEM31, ANKRD50, RRM2B, EME2,
THSD4, PTPRF, DHRS2, DRICH1, SERTAD4, PHB1P5, BCL2L2-PABPN1, KRT18P60, ERMP1, FBP1, NPEPL1, COL3A1, PCDHGA2, PAX9, EPHA8, NPIPB15, TMA16P1, RAP2C, ZPR1P1, RAB19, KIF16B, MYOF, LRRC8E, CBX8, FANK1,
MPZL2, DNASE1L1, FOXP4, EFNA3, PPEF1, RPL23AP86, KDM8, RAB28P5, NOXA1, BOP1, PRRT1, CATSPERH, ASNSP3, ZNF768, RAD51C, KDF1, KCNJ8, PITX2, USP32P3, PCDH7, UPK3BP1, HOXC9, PFN1P6, GFRA3, GLI4,
PCDHA5, TRIM62, IER5L, ACCS, EPHB3, TIGD3, TAS2R15P, SPRY3, SLC6A9, PCDHA7, KRT16, PTMAP4, SHISA8, CDSN, BTC, COL18A1, MAPK11, TRIM3, LYNX1, PKP1, KIFC2, XPC, TESK2, RASD1, GOLT1A,
MB, CYP2F2P, PARS2, CAPN14, GCOM1, GFRA1, THRSP, SYBU, CYP2G1P, LY6D, MYBL1, ETNK2, WNT7B, TENM1, RAP1GAP, SLC25A24P2, OVOL1, SNX18P3, PADI1, NME1-NME2, NUDT4P2, ASPG, MESP1, LBX2, GPD1L,
P2RX2, SMAD6, CEP170B, TRPS1, DCAF4L2, ULBP2, PDZK1, PRR7, KRT8P34, GLS2, RAB40C, HCN2, SPIN2A, CRISPLD1, TMEM150C, GRHL2, H3C10, AARS1, ATP6V0A4, TLE6, MLPH, CROCCP4, PCDHB3, CTAGE3P, ASPHD1,
BARX2, PACSIN3, RNF183, SLC16A13, EDC4, SCIN, NALF2, CFL1P2, BANK1, SNRPGP4, OCLM, CMYA5, BLOC1S5-TXNDC5, XBP1, ARHGAP32, PLEKHF1, ELAPOR1, DDI2, ANKRD20A17P, ZBTB12, UGT3A2, ZNF443, TSSK6, KRT18P48, FGFR4,
RAB25, FAR2P4, CNKSR1, PFN1P8, PNPLA7, GRIP1, MPP7, STK36, PKP3, NOL3, ITPKC, ADCY6, CLUL1, TMEM86A, SLC16A8, SMARCD2, DDX11L10, ALS2CL, GAPDHP52, ABCG1, BCL9L, GOLGA6L10, TEX19, NR2F2, ARHGEF28,
ANKRD18B, GTF2IP23, PCDHGB1, E2F6, MAP3K6, LSM14B, CDYL2, CA4, TELO2, PSRC1, FAR2P1, SEC14L1P1, CKMT1B, MEIS3P2, XKRX, GOLGA2P10, FAM106DP, DIO3, KAZALD1, SLCO4A1, ANKRD23, FBP2, ACOT4, PCP4, OR8G5,
EMD, SNX18P25, FRMPD2, SLC22A5, SH2D5, COMTD1, TMEM63C, GRM4, SCRIB, PTGES2, NEURL1B, TTC23L, HTR1E, GRHL1, ESRP2, METTL27, ATF5, TRAF7, CHST8, KRT40, RAB11FIP3, SMCO3, FAM131C, KLHL2P1, B4GALNT4,
TOM1L1, SMPD2, HHAT, ADAMTS20, UPK2, GDF15, OVOL3, SCNN1B, NPY5R, COL4A5, CYP2F1, CD164L2, TMEM184A, SHANK2, MFSD1P1, PHB1P6, RSPH1, RXRA, KRT8P42, SUSD3, SPINT1, AGAP7P, BMPER, TPBG, SSPOP,
TOMM20L, ZDHHC7, RNF223, ARHGEF35, PRX, ERF, SGSH, EEIG2, RIBC1, KRT8P29, EVPL, CERS2, WBP1, MYO5C, SULF2, KAAG1, GRIN2D, NBEAL2, CBX4, TC2N, KCNK15, KRT18P10, EDN2, RPS9P1, BMPR1AP1,
KRT8P3, EIF4BP7, RNF224, USP6, PSCA, AJUBA, EEF1DP1, TEAD3, GAPDHS, PSORS1C1, FOXA1, FIBCD1, KRT18P1, C1QBPP2, ASIC1, E4F1, TSPAN13, MC1R, AK4P4, GRPR, ADGRG6, HIPK4, IMPDH1P6, ZNF750, IFT140,
MVD, RPS10P5, EEIG1, SDK1, CRB3, ANKRD34B, ZNF324B, KRT8P46, MUC6, EIF4A1P4, HR, DPAGT1, ARHGAP36, ABCC6P1, MTARC2, DSP, CAMSAP3, EPPK1, SLC9A5, TUBG1P, VPS37C, DYRK1B, ASS1P2, CATSPER3, IRX2,
TXNRD3, PLA2G4F, KRTCAP3, CYP1A1, MYEOV, RGS9BP, CYP1B1, FLVCR2, ZXDA, HIP1R, PPP1R16A, HMGB1P11, CFAP184, NCOR1P1, SLC7A5, CASZ1, GSC, DYNLRB2, LAMA5, MS4A4E, ZNF727, KRT8P14, GHR, CYP4F35P, PIAS3,
PLPP6, RHCG, IGSF3, EPS8L2, NOXRED1, CICP4, KCTD15, GASK1A, F7, LRATD2, KLHL31, CD9, ABTB2, GRAMD4P8, PRSS16, CCDC74B, CCDC89, BMP4, CITED1, UNC5B, PMS2P9, PC, DNAI3, IRX3, RIMS4,
PCDHGA9, HES4, PPP1R13L, NRCAM, ZNF572, ADGRV1, PACSIN1, CBFA2T3, GATA4, MROH6, PTX4, MSI2, DBNDD1, OSMR, YBX2, GTF2IP5, SGCG, SLIT1, BNIP3P11, HSD11B2, LIF, FBXL22, POTEI, NKX1-2, UBE2SP1,
MYB, CRISP3, PAPSS2, CCDC144NL, EGR3, TFF3, ZNF865, HEATR6, KLK6, KRT8P45, PYROXD2, KRT8P36, CTTN, KRT8P23, KRT8P33, ZNF217, RAB26, TMEM198, SPAG4, INSYN2A, KRT23, H3C8, SLC10A3, SEMA3F, OSBPL7,
SNX19P2, SLC34A3, DMRTA1, KRT18P43, KRT18P14, C1QTNF9B, CACNG4, SIX1, MAP3K9, SLC16A2, EEF2, TMPRSS9, KRTAP4-1, RHOD, NBEAP3, VWA5B2, LMX1B, H3C6, S100A13, RPSAP14, GNMT, ITPR3, CLTRN, CCND1, TCEA3,
CCDC170, LRRC15, TAF6L, ZNF598, AP1S1, CYP2D8P, FCRLB, DFFBP1, TBX2, ATF4P2, SRRM5, NUDT7, IRAK1, DSCAM, NFKBIL1, TMT1B, MTHFD1P1, TDRD5, HSF4, ARC, MTND3P22, MALRD1, PTGFRN, NXPH4, ARMC10P1,
DLX3, DPP3, LRRC37A16P, PREX1, ASS1P12, KLF2P1, BAGE2, RTN4RL1, ENDOG, CASKIN2, HNRNPH1P1, EPCAM, TEF, KRT8P20, VN1R48P, KRT18P35, NRARP, MAPK15, WDR97, PGAM1P4, KRR1P1, MSMB, KCNH1, SYT8, ST3GAL4,
QRFP, PSORS1C2, HMGA1P8, CPLANE2, PRSS29P, DNASE1L2, APH1A, FOXD1, PCDHGA4, GPRC5D, SNX18P23, EFNA1, HSPD1P11, PRLR, JADE3, OVOL2, GNRHR2P1, TSPAN1, NUP210L, CDC50B, KRT18P52, NCKAP5, DAGLA, IGFALS, ZIC2,
TUBB8P1, DRD2, CLDN3, EPN3, HOXC13, MAGEA11, CT45A10, BRIP1, MDGA2, PKIB, ANKRD20A9P, ANO3, NUDT19P5, MED13L, DDB2, DCST1, MYH16, CFHR5, CCDC17, KRT18P13, RPL7P26, SLC2A4RG, LIN7A, PTPRK, CLEC18A,
RAB43P1, PGLYRP2, BLNK, WDR88, SLC33A2, KIF12, URGCP-MRPS24, SPTSSB, PROM2, SLC25A52, CRYBG2, EIF3FP1, ZNF79, TTC6, PKMP4, TNRC18, ISOC2, MST1R, FNDC10, RNF225, RBM24, PROSER2, JAKMIP3, KRT8P38, CPLX3,
BNIP3P39, AADAT, NRAS, SLC35A2, YRDCP1, MCTS2, CABLES2, RPSAP69, APOBEC3H, TRPV4, KRT8P41, HGFAC, RPL23AP59, ADGRG1, SIX5, STEAP3, KRT8P18, SPTBN2, PCOTH, MTND5P14, SLC39A7, POU2F3, THNSL2, CACNA1H, KRT8P13,
GLTPD2, GCSHP5, GDPD3, PRPH, PLPPR5, LMTK3, CMBL, GGTA2P, FOXC1, NKX2-8, ABCC5, ADRA2C, SAC3D1, POLRMTP1, KRT18P62, CNN2P8, IFITM10, POLD2P1, PCDHGB5, SPDYE6, NCR3LG1, PLEKHA7, GNL3LP1, GPR156, SLC25A24P1,
RHOT1P1, ZNF488, NAA11, OMP, TOP3BP1, GPR158, KRT19P1, BRINP3, MNMIP1, MTMR9LP, SLC25A2, KRT8P25, TJP3, ZSWIM5, CHD5, CDH1, TRPC6, PHKA1, KRT18P22, UBALD1, ZNF512B, SMTNL2, APBB2, MTCO3P43, TUBB8,
CPLX1, H2BC20P, MACROD1, PIK3R3, JOSD2, DHX40, RPSAP72, VIPR1, PDK3, KRT8P37, HID1, POU4F3, DUX4L50, CGN, PSKH1, FAAH2, PCDHA1, AIFM3, HMGB1P14, SLC35E1P1, UGT1A6, MISP, ZNF837, CLEC18B, RAET1G,
SERPINA3, H2AC25, ZNF804B, ADGRF4, LRRC56, NBPF5P, ZBTB45P1, FREM2, FBXL9P, BCL3, UPK3B, ZNF219, DNAAF3, DCST2, KRT18P33, KLHL4, HOXA11, CSDE1, ACTR3C, KRT3, CLPSL2, TMEM63B, ZFP41, NOTCH3, LDC1P,
PHF2P2, DMPK, GNG13, NPAS1, TFAP2A, STK11IP, JUP, CASKIN1, PGAM1P7, PGR, CLSTN2, ITPRID1, RPS3AP2, XG, PSMD6, PGP, KRT18P27, SNCG, KLC2, ZDHHC23, RTL8B, ASCL4, HOXC6, COL11A2, CNNM1,
SEMA3C, RASL10A, ZNF653, SLC25A43, LYPD3, RANP8, ABCC2, CYB561, TMEM238, ALG1L1P, DNAI1, MBOAT1, KRTAP5-1, NUTM2G, CENPB, KRT8P43, DUSP13B, ADIRF, HPD, NTN1, FANCA, ZSWIM3, HSPB8, RUMY4, TLCD1,
TSPYL2, TRIM29, SYCP2, USP43, CUEDC1, HOXB7, GPC4, SDR42E1, SLC16A14, RHOXF1P3, ZNF860, SPINK13, PHB1P9, AZGP1, SLURP1, LRRC10B, MESP2, EIF4BP2, MTND5P19, GPER1, ANKRD20A8P, ARRDC1, UBE2SP2, NEBL, KLHDC7A,
RAB17, SLC37A1, MMP15, PPT2-EGFL8, PCDH19, TMEM187, RPL36A-HNRNPH2, SETD1B, VANGL1, TACSTD2, GPR27, ZNF296, ARHGAP39, CBX2, FSTL5, RHBDL1, MUC5AC, TEKT5, DRC10, ACTL10, DHCR7, EPHA6, CLPB, CDH3, ZBTB42,
IRX5, RHOV, DLG3, AREG, KCNQ4, KLHL25, SELENBP1, UFSP1, COL6A4P1, CSAG2, ZNF628, BFSP2, SEMA3B, EIF2S2P4, WHRN, MROH2A, IGFBP2, GRIK3, TEAD2, ZBTB9, ATOSA, PCDHAC1, TSPAN15, CTU2, NOMO1,
CYP4F23P, CD24, TMC4, KRT18P39, H2AB2, TSSK5P, HOXC5, MTCO3P39, C1QTNF3-AMACR, MCCC2, APPBP2, RPS6KB1, KRT8P7, CFAP119, CMTM4, SIX2, MOGS, TST, KCNK2, BPIFB2, FERP1, CIB3, KRT18P68, NRBP2, CPSF1,
PCP2, RPL23AP64, CALR4P, SLC39A8, FAM201B, CCNO, STK32C, FASN, CUL9, CRACDL, ATN1, GSE1, ZIC4, PFDN4, FAM86KP, NTAN1P2, LSR, LYPD6, HS3ST6, ABCC8, USP35, HEPHL1, MZF1, ELF3, MTCO1P27,
C1QL4, KRT8P50, VWDE, BFSP1, ZNF311, VTCN1, CSAG1, EPB41L5, DSPP, B3GALT5, NEDD8-MDP1, PCDHA3, LHX4, ARTN, GCNT7, SLITRK6, NKPD1, SYT12, PARD6B, CAPN9, PLXND1, LDHAP7, CLDN9, KRT12, MYO5B,
ABAT, SPSB2, KRT8P21, KRT19, TSNARE1, ZNHIT2, NADSYN1, EDA2R, KRT18P17, ADCY9, TNK1, NPIPB9, ARVCF, BOLA1, CLEC18C, FBXL19, SLC29A3, S100A11P1, SLC7A2, PRR36, ZNF165, PRTG, NR2E3, MSL3B, SETP20,
KRT39, EIF4HP2, KRT18P38, TBC1D9, PPL, MATN4, TRIM33, KRT18P4, PITX1, CDC42BPB, RIMKLBP1, SPMAP2, GARIN6, SLC26A1, TINCR, BSNDP2, PIGZ, FEM1AP1, CFAP161, HCG4P7, LURAP1L, PAK4, SLC35B2, CT62, FOXN1,
TBC1D30, PPIC, PHC1P1, LMNTD2, TLX1, IL20RA, PCDHA13, SPRYD3, H2AC10P, ONECUT1, SLC2A3P2, TATDN2P3, TANC1, EEF1A2, PCDHA2, MSMP, XK, C17orf58, NDUFB8P2, TSSK4, KRT18P64, HEY2, FER1L4, DNAJA1P2, RANP4,
INHBC, ITGB6, OSGIN2, CDK2AP2P2, KRT15, DCAF13P3, ESPN, MAGEA8, SH3GL1P2, ARHGEF19, GALNT14, SYTL5, IGSF10, NBPF1, TUBB8P7, TNFRSF12A
